sodium ion transport
Sus scrofa, Gene Ontology annotations

The directed movement of sodium ions (Na+) into, out of or within a cell, or between cells, by means of some agent such as a transporter or pore.

Identifier: GO:0006814
Synonyms: sodium transport
Parent terms: is a metal ion transport
Child terms with annotated genes: renal sodium ion transport (7); sodium ion transmembrane transport (137)
Aspect: biological process
Evidence codes: IBA biological aspect of ancestor; IEA electronic annotation; ISS sequence or structural similarity

Genes annotated directly (1):
- SLC4A4 (solute carrier family 4 member 4): involved in, IEA; ISS

Genes annotated directly: involved in, IEA (46):
SCN1B, ATP1B3, SLC9A4, SLC9B2, SLC12A3, SCN3A, SCN1A, SCNN1D, SLC9A5, SLC10A7, SCNN1G, SCN7A, SCN10A, SLC9A6, ASIC5, ATP1B4, COMMD3, SCNN1A, SCN11A, ASIC4, ASIC1, A0A287AXL4, TMEM43, SCNN1B, SLC9A1,
SLC38A7, SLC9A9, ATP1B2, SLC9A7, SCN5A, ASIC3, KCNQ1, SCN3B, SLC4A11, SLC23A1, ATP1B1, SLC9A3, SCN9A, ATP4B, SCN8A, SLC9A2, SCN2A, SLC34A3, ASIC2, SCN4A, SLC9A8

Genes annotated directly: involved in, IBA (5):
- CATSPER3 (cation channel sperm associated 3)
- SLC13A1 (solute carrier family 13 member 1)
- SLC5A12 (solute carrier family 5 member 12)
- SLC5A6 (solute carrier family 5 member 6)
- SLC5A8 (solute carrier family 5 member 8)

Further genes annotated to more specific terms (95):
- A0A5G2QGH1
- ATP12A (ATPase H+/K+ transporting non-gastric alpha2 subunit)
- ATP1A1 (ATPase Na+/K+ transporting subunit alpha 1)
- ATP1A2 (ATPase Na+/K+ transporting subunit alpha 2)
- ATP1A3 (ATPase Na+/K+ transporting subunit alpha 3)
- ATP1A4 (ATPase Na+/K+ transporting subunit alpha 4)
- ATP4A (ATPase H+/K+ transporting subunit alpha)
- CACNA1A (calcium voltage-gated channel subunit alpha1 A)
- CACNA1B (calcium voltage-gated channel subunit alpha1 B)
- CACNA1C (calcium voltage-gated channel subunit alpha1 C)
- CACNA1F (calcium voltage-gated channel subunit alpha1 F)
- CACNA1G (calcium voltage-gated channel subunit alpha1 G)
- CACNA1I (calcium voltage-gated channel subunit alpha1 I)
- CNNM4 (cyclin and CBS domain divalent metal cation transport mediator 4)
- EDN1 (endothelin 1)
- EDNRA (endothelin receptor type A)
- EDNRB (endothelin receptor type B)
- GRIN1 (glutamate ionotropic receptor NMDA type subunit 1)
- GRIN2A (glutamate ionotropic receptor NMDA type subunit 2A)
- HCN1 (hyperpolarization activated cyclic nucleotide gated potassium channel 1)
- HCN2 (hyperpolarization activated cyclic nucleotide gated potassium and sodium channel 2)
- HCN3 (hyperpolarization activated cyclic nucleotide gated potassium channel 3)
- HCN4 (hyperpolarization activated cyclic nucleotide gated potassium channel 4)
- KCNK1 (potassium two pore domain channel subfamily K member 1)
- KCNK3 (potassium two pore domain channel subfamily K member 3)
- KCNK9 (potassium two pore domain channel subfamily K member 9)
- LOC100620627 (two pore channel protein 2)
- LOC110261361 (orphan sodium- and chloride-dependent neurotransmitter transporter NTT5)
- NALCN (sodium leak channel, non-selective)
- NALF1 (NALCN channel auxiliary factor 1)
- OSR1 (odd-skipped related transcription factor 1)
- P2RX7 (purinergic receptor P2X 7)
- PKD2 (polycystin 2, transient receptor potential cation channel)
- PKD2L1 (polycystin 2 like 1, transient receptor potential cation channel)
- SCN4B (sodium voltage-gated channel beta subunit 4)
- SLC12A1 (solute carrier family 12 member 1)
- SLC12A2 (solute carrier family 12 member 2)
- SLC13A2 (solute carrier family 13 member 2)
- SLC13A3 (solute carrier family 13 member 3)
- SLC13A4 (solute carrier family 13 member 4)
- SLC13A5 (solute carrier family 13 member 5)
- SLC17A8 (solute carrier family 17 member 8)
- SLC20A2 (solute carrier family 20 member 2)
- SLC24A1 (solute carrier family 24 member 1)
- SLC24A2 (solute carrier family 24 member 2)
- SLC24A3 (solute carrier family 24 member 3)
- SLC24A4 (solute carrier family 24 member 4)
- SLC24A5 (solute carrier family 24 member 5)
- SLC28A3 (solute carrier family 28 member 3)
- SLC34A1 (solute carrier family 34 member 1)
- SLC34A2 (solute carrier family 34 member 2)
- SLC38A2 (solute carrier family 38 member 2)
- SLC38A5 (solute carrier family 38 member 5)
- SLC41A1 (solute carrier family 41 member 1)
- SLC41A3 (solute carrier family 41 member 3)
- SLC4A10 (solute carrier family 4 member 10)
- SLC4A7 (solute carrier family 4 member 7)
- SLC4A8 (solute carrier family 4 member 8)
- SLC4A9 (solute carrier family 4 member 9)
- SLC5A1 (solute carrier family 5 member 1)
- SLC5A10 (solute carrier family 5 member 10)
- SLC5A11 (solute carrier family 5 member 11)
- SLC5A2 (solute carrier family 5 member 2)
- SLC5A3 (solute carrier family 5 member 3)
- SLC5A4 (solute carrier family 5 member 4)
- SLC5A9 (solute carrier family 5 member 9)
- SLC6A1 (solute carrier family 6 member 1)
- SLC6A11 (solute carrier family 6 member 11)
- SLC6A12 (solute carrier family 6 member 12)
- SLC6A14 (solute carrier family 6 member 14)
- SLC6A15 (solute carrier family 6 member 15)
- SLC6A17 (solute carrier family 6 member 17)
- SLC6A19 (solute carrier family 6 member 19)
- SLC6A2 (solute carrier family 6 member 2)
- SLC6A20 (solute carrier family 6 member 20)
- SLC6A3 (solute carrier family 6 member 3)
- SLC6A4 (solute carrier family 6 member 4)
- SLC6A5 (solute carrier family 6 member 5)
- SLC6A6 (solute carrier family 6 member 6)
- SLC6A7 (solute carrier family 6 member 7)
- SLC6A8 (solute carrier family 6 member 8)
- SLC6A9 (solute carrier family 6 member 9)
- SLC8A1 (solute carrier family 8 member A1)
- SLC8A2 (solute carrier family 8 member A2)
- SLC8A3 (solute carrier family 8 member A3)
- SLC8B1 (solute carrier family 8 member B1)
- SLC9C1 (solute carrier family 9 member C1)
- TPCN1 (two pore segment channel 1)
- TPCN2 (two pore segment channel 2)
- TRPM4 (transient receptor potential cation channel subfamily M member 4)
- TRPM5 (transient receptor potential cation channel subfamily M member 5)
- TRPV3 (transient receptor potential cation channel subfamily V member 3)
- WNK1 (WNK lysine deficient protein kinase 1)
- WNK3 (WNK lysine deficient protein kinase 3)
- WNK4 (WNK lysine deficient protein kinase 4)
